Organism: Homo sapiens
Source: DSigDB
Evidence: text mining of abstracts

Genes named with it (9):
- SOD1 (superoxide dismutase 1): PMID 23452556, 21342714, 21114466, 24431504, 24757321, 22714570
- TYR (tyrosinase): PMID 22112912, 20623267, 22670832, 22996819, 22475148
- APEX1 (apurinic/apyrimidinic endodeoxyribonuclease 1): PMID 23452556, 21520821, 24161755, 24661407, 21353326, 24239614
- MPO (myeloperoxidase): PMID 21708135, 23500400, 21925205, 23961138, 22892579, 24981679
- REXO1L1P (REXO1 like 1, pseudogene): PMID 23573013, 21334358, 23524298, 22522674, 21046200, 23183345
- ROS1 (ROS proto-oncogene 1, receptor tyrosine kinase): PMID 20724275, 23009815, 22306354, 23456247, 24948251
- SLC7A1 (solute carrier family 7 member 1): PMID 21342714, 22221115, 24188169, 23022414, 21745739, 23334550
- CFB (complement factor B): PMID 24381436, 23456247, 24050991, 24871763, 20205939
- GPX1 (glutathione peroxidase 1): PMID 22161289, 21334358, 22982550, 21631533, 23448691, 21503619

Compound: guaiacol
